GO term: metanephric collecting duct development
Species: Sus scrofa
Database: Gene Ontology annotations
Description: The process whose specific outcome is the progression of a collecting duct in the metanephros over time, from its formation to the mature structure. The collecting duct responds to vasopressin and aldosterone to regulate water, electrolyte and acid-base balance. The collecting duct is the final common path through which urine flows before entering the ureter and then emptying into the bladder.
Identifier: GO:0072205
Parent terms: is a collecting duct development; part of metanephros development
Aspect: biological process
Evidence codes: IEA electronic annotation

Genes annotated directly (3):
- AQP2 (aquaporin 2): involved in, IEA
- PKD1 (polycystin 1, transient receptor potential channel interacting): involved in, IEA
- SHH (sonic hedgehog signaling molecule): involved in, IEA
